Organism: Homo sapiens
Source: Enrichr library ARCHS4 IDG Coexp
Set type: genes whose expression correlates most with the named gene across public RNA-seq samples
Resource: http://amp.pharm.mssm.edu/archs4

Genes (299):
ABCA17P ABCA9 ABCC9 AC002429.5 AC004461.4 AC008072.1 AC073551.1 AC110926.4 AC111200.2 AC156455.2 ACKR2 ACOT11 ADAMTS4 ADGRD2 ADGRL4 ADRB3 AIRE AKAP9 AKR1B15 AL049794.1 AL365202.1 ALG11 AMD1P4 ANKLE1 ANKRD10
ANKRD36B ANKRD36C ANKUB1 AP002962.1 AP006285.1 AP006285.2 AP4S1 AP5S1 ARHGAP28 ARHGEF15 ARL17B ASB18 ASB4 ASPA ATP1A4 BCL6B C1orf167 C2orf81 C2orf92 C3orf70 C4orf36 CA5A CABP4 CACUL1 CATIP
CATSPERB CCDC122 CCDC144A CCDC148 CCDC163 CCDC38 CD300LD CDH5 CEACAM19 CERS5 CFAP69 CFAP97D1 CHST12 CICP3 CLEC14A COLEC11 COX18 CRPPA CRX CSNK1A1 CTC-281F24.3 CTD-2554C21.2 CYB5R5 CYP46A1 DAAM1
DELEC1 DLL4 DMBT1L1 DNAH10OS DPYSL2 DRC8 DYNAP ECSCR EEF1AKMT3 EFCAB12 EFCAB3 EFCAB5 EFCAB6 EPB41L4A EPPIN ETNK1 F2RL3 FAM151B FAM162B FBXO48 FGD5 FOXL2NB GADL1 GALR1 GLIPR1L2
GPR22 GPR82 GSTO2 GTF2IP7 GYG2P1 H2AZ2 HCAR1 HTN1 HTR3B HTRA4 HYKK IAH1 IARS2P1 INSL6 IQCF3 IZUMO1 IZUMO2 KATNAL2 KB-1980E6.2 KCNC4 KCNE4 KCNG4 KCNJ5 KCNV1 KCTD19
KIF6 KIR3DX1 LCLAT1 LDHAL6CP LGSN LHFPL5 LIMS3 LINC00680 LINC02898 LIPT1 LRRC74B MANSC1 MCAM MCF2L2 MDS2 MGAT4C MMRN2 MPP4 MYCBPAP NDE1P2 NHSL1 NIM1K NOS1 NOS3 NOTCH4
NOTO NPAP1 NPFFR1 NUGGC NXNL2 OLA1P3 OPRM1 OR3A2 OR7D2 OTUD6A P2RX5-TAX1BP3 PABIR3 PABPC1P11 PATE4 PCDHA4 PCDHA9 PDCD6IPP2 PDE4C PDZD7 PKD1L2 PLA2G4C PLA2G4D PLXDC1 PNLIPP1 POLN
POU5F2 PPP5D1P PRDM7 PRKN PRR19 RAD52 REDIC1 RGPD5 RHOJ RNF152 ROBO4 RP1-217P22.2 RP1-76C18.1 RP11-1016B18.1 RP11-153M7.3 RP11-157L3.11 RP11-169L17.3 RP11-177B4.1 RP11-203I2.2 RP11-307A17.2 RP11-33B1.1 RP11-386I23.1 RP11-428G5.7 RP11-44F14.1 RP11-453N18.1
RP11-455G16.1 RP11-460G11.2 RP11-483G21.3 RP11-490K7.4 RP11-515E23.1 RP11-536C10.3 RP11-566K19.9 RP11-586D19.1 RP11-646I6.3 RP11-722G7.1 RP11-749H20.3 RP11-74M13.4 RP11-90H3.1 RP5-1000K24.2 RP5-1163L11.2 RPS4XP5 SAMD8 SAR1A SBNO1 SEC22A SH2D6 SHROOM4 SKA1 SLC14A2 SLC22A25
SLC25A16 SLC30A2 SLC30A7 SLC36A2 SLC6A20 SLCO1C1 SOX7 SPACA7 SPATA1 SPATA6L SRGAP1 SRGAP2B SRGAP2C SSTR2 STRC STRN3 SUGT1 SULT1C5P SYT15 TBL1XR1 TERF2 TEX35 TFPI TIAM2 TIE1
TIPE3 TLL2 TM4SF18 TMC7 TMEM105 TMEM210 TMEM236 TMEM255B TMEM78 TOGARAM2 TOR1AIP2 TPH2 TPTE2P2 TRAPPC3L TRIM73 TRMT9B TRPV3 TSPYL1 USHBP1 VSX1 WFDC1 WNT9B WTIP ZBTB8B ZDHHC15
ZKSCAN3 ZNF286B ZNF333 ZNF347 ZNF382 ZNF471 ZNF486 ZNF527 ZNF528 ZNF626 ZNF667 ZNF674 ZNF696 ZNF7 ZNF713 ZNF716 ZNF814 ZNF829 ZNF835 ZNF891 ZNF969P ZNF99 ZSCAN30 ZYG11A

Gene list: GPR4 IDG GPCR ARCHS4 coexpression
